Organism: Homo sapiens
Source: MSigDB 2026.2.Hs, BioCarta pathways

Members (19):
TNF IFNG IL2 IL15 IL5 IL13 IL3 IL10 IFNA1 CXCL8 IL6 IL17A IL18 TXLNA IL9 IFNB1 IL1A IL4 IL16

Set: BIOCARTA_CYTOKINE_PATHWAY
Cytokine Network. Several different cell types coordinate their efforts as part of the immune system, including B cells, T cells, macrophages, neutrophils, basophils and eosinophils. Each of these cell types has a distinct role in the immune system, and communicates with other immune cells using secreted factors called cytokines, including interleukins, TNF, and the interferons. Macrophages phagocytose foreign bodies and are antigen-presenting cells, using cytokines to stimulate specific antigen dependent responses by B and T cells and non-specific responses by other cell types. T cells secrete a variety of factors to coordinate and stimulate immune responses to specific antigen, such as the role of helper T cells in B cell activation in response to antigen. The proliferation and activation of eosinophils, neutrophils and basophils respond to cytokines as well. Cytokine communication is often local, within a tissue or between cells in close proximity. Each of the cytokines is secreted by one set of cells and provokes a response in another target set of cells, often including the cell that secretes the cytokine. Some cytokines, like IL-1, interferons and TNF, stimulate a broad inflammatory response in response to infection or injury. Other cytokines have more specific functions such the following examples. IL-2 stimulates the proliferation and activation of B and T cells. IL-4 plays a role in the differentiation of Th2 cells, in allergic responses, and in the switching of antibody types. IL-5 stimulates the production and maturation of eosinophils during inflammation. IL-8 is a chemokine, a chemotactic factor that attracts neutrophils, basophils and T cells to sites of inflammation. IL-12 and IL-18 are involved in helper T cell differentiation. IL-10 apparently acts to repress secretion of proinflammatory cytokines. The complex interplay of these different cytokine functions with immune cells is essential for correct immune function.
